Organism: Mus musculus
Source: TFLink, small- and large-scale evidence

Targets (3):
- Wt1 (WT1 transcription factor)
- Zhx1 (zinc fingers and homeoboxes 1)
- Zhx2 (zinc fingers and homeoboxes 2)

Transcription factor: Zhx3 (zinc fingers and homeoboxes 3)
